Organism: Mus musculus
Source: Gene Ontology annotations
Aspect: biological process
Evidence codes: IEA electronic annotation; ISO sequence orthology

Genes annotated directly (1):
- Syt4 (synaptotagmin IV): involved in, ISO; IEA

GO term: vesicle fusion with vesicle
Fusion of the membrane of a transport vesicle with a target membrane on another vesicle.
Identifier: GO:0061782
Synonyms: vesicle to vesicle fusion; vesicle-vesicle fusion
Parent terms: is a vesicle fusion
